fucosyltransferase activity
Mus musculus, Gene Ontology annotations

Catalysis of the transfer of a fucosyl group to an acceptor molecule, typically another carbohydrate or a lipid.

Identifier: GO:0008417
Parent terms: is a hexosyltransferase activity
Child terms with annotated genes: alpha-(1,2)-fucosyltransferase activity (3); alpha-(1->3)-fucosyltransferase activity (5); alpha-(1->6)-fucosyltransferase activity (1); peptide-O-fucosyltransferase activity (4)
Aspect: molecular function
Evidence codes: IDA direct assay; IEA electronic annotation; IMP mutant phenotype; ISO sequence orthology; ISS sequence or structural similarity

Genes annotated directly (10):
- Fut1 (fucosyltransferase 1): enables, IMP (part of oligosaccharide biosynthetic process; occurs in Golgi apparatus) PMID:11713270
- Fut2 (fucosyltransferase 2): enables, IDA PMID:11018479
- Fut2b (fucosyltransferase 2B): enables, IDA PMID:11323419
- Fut4 (fucosyltransferase 4): enables, IEA
- Fut7 (fucosyltransferase 7): enables, IEA; ISS; ISO
- Fut9 (fucosyltransferase 9): enables, IEA
- Pofut1 (protein O-fucosyltransferase 1): enables, ISO PMID:11524432
- Pofut2 (protein O-fucosyltransferase 2): enables, IDA PMID:20637190
- Pofut3 (protein O-fucosyltransferase 3): enables, IEA; ISO; ISO (part of protein O-linked glycosylation via fucose; occurs in endoplasmic reticulum membrane) PMID:39775168
- Pofut4 (protein O-fucosyltransferase 4): enables, IEA; ISS; ISO; ISO (part of protein O-linked glycosylation via fucose; occurs in endoplasmic reticulum membrane) PMID:39775168

Further genes annotated to more specific terms (1):
- Fut8 (fucosyltransferase 8)
